Organism: Mus musculus
Source: MSigDB 2026.2.Mm, Mammalian Phenotype Ontology

Members (55):
Crmp1, Acan, Slc7a14, Kcnq1, Ap1g1, Lama2, Klc2, Atp6v1b1, Slc17a8, Myo7a, Cdc14a, Map3k1, Cys1, Alg10, Myo15a, Fgfr1, Sox2, Cldn9, Kcne1, Col11a1, Igf1r, Slc26a5, Tshr, Cdh23, Tmem43,
Naglu, Tmprss3, Hgf, Pou4f3, Myo3a, Ush1g, Cachd1, Slc44a2, Mir96, Ldhb, Atoh1, Jag1, Six1, Gfi1, Srrm4, Ush2a, Slc12a7, Thrb, Whrn, Hr, Gsdme, Gas2, Slc26a4, Mif, Clrn1,
Slc12a2, Cdkn2d, Fgf20, Atp2b2, Nptn

Gene list: MP_DECREASED_COCHLEAR_HAIR_CELL_NUMBER
decreased number of the sensory epithelial cells of the cochlea, which are normally in synaptic contact with the auditory nerve
Exact source: MP:0004408
